Disease: 3-methylglutaconic aciduria type 5
Species: Danio rerio
Database: Alliance of Genome Resources disease annotations
Description: A 3-methylglutaconic aciduria that has material basis in homozygous mutation in the DNAJC19 gene on chromosome 3q26.33.
Identifier: DOID:0110000
Synonyms: 3-methylglutaconic aciduria type V; DCMA; DCMA syndrome; dilated cardiomyopathy with ataxia; DNAJC19-related condition; DNAJC19-RELATED DISORDERS
Parent terms: is a autosomal recessive disease; is a cerebellar ataxia; is a 3-methylglutaconic aciduria; is a dilated cardiomyopathy
Evidence codes: IEA electronic annotation

Associated genes (1):
- dnajc19 (DnaJ heat shock protein family (Hsp40) member C19): implicated via orthology, IEA based on DNAJC19 (Hsa)
